# protein complex involved in cell-matrix adhesion (GO:0098637)

Organism: Mus musculus
Source: miEAA, GO Annotations indirect mature

microRNAs (31):
mmu-miR-129-5p mmu-miR-30e-5p mmu-miR-466i-3p mmu-miR-466o-3p mmu-miR-495-3p mmu-miR-298-5p mmu-miR-541-5p mmu-miR-362-3p mmu-miR-466m-3p mmu-miR-3961 mmu-miR-374b-5p mmu-miR-759 mmu-miR-410-3p mmu-miR-124-3p mmu-miR-181a-5p mmu-miR-543-3p mmu-miR-1264-3p mmu-miR-344d-3p mmu-miR-466f-3p mmu-miR-466i-5p mmu-let-7b-5p mmu-miR-338-5p mmu-miR-344e-3p mmu-miR-466k mmu-miR-1897-5p
mmu-miR-466l-5p mmu-miR-329-3p mmu-miR-1192 mmu-miR-1949 mmu-miR-369-3p mmu-miR-466d-5p
